Organism: Homo sapiens
Source: Harmonizome dataset Pathway Commons Protein-Protein Interactions
Set type: interacting protein
Association: protein-protein associations from low-throughput or high-throughput protein-protein interaction data
Measurement: association by data aggregation

Genes (371):
ABCA1, ABCA9, ABCB1, ABRA, ACACA, ACACB, ACBD3, ACTC1, ADAMTS20, ADNP, AGK, AGPAT1, AHNAK, AHNAK2, AIFM2, AJAP1, ALPK3, ANLN, AP1M1, AP4B1, ARFGAP1, ARG1, ARID4B, ARID5B, ATL3,
ATM, ATP2A2, ATP2A3, ATP5F1C, ATP5PO, ATP6V1D, BAHCC1, BICRA, BPTF, BRD10, BRWD1, BUB1, C4A, CACNA1G, CALCOCO2, CALD1, CALR, CAPN1, CAVIN3, CBFB, CCM2L, CD82, CDC26, CDC42EP1, CDK5RAP2,
CDV3, CENPV, CEP170, CEP55, CFAP91, CFL1, CHAF1B, CHI3L2, CKAP4, CLEC11A, CLGN, CLN6, CLSTN1, CNOT11, CNOT4, CNTN5, CPSF2, CROCC, CSF1, CSMD2, CTBP1, CTR9, CTSD, CYBA, CYP2U1,
DACT1, DDX24, DDX47, DDX51, DENND3, DENND6B, DHCR24, DHX58, DIP2B, DIRAS2, DNAH8, DNAJB11, DNAJB12, DPM1, DUSP15, DYNC1LI1, DYNLRB1, EHHADH, ELFN1, EP400, EPC1, ERBIN, ERGIC2, ERGIC3, ERLEC1,
ERP44, ESM1, ETV3, ETV6, EXOSC1, F11R, FAF2, FAM117B, FANCM, FASTKD1, FERMT3, FLNA, FN1, FOSL2, FOXC2, FRMD6, FRMPD4, FYN, FZD10, FZR1, GABRR1, GANAB, GEMIN5, GFPT1, GPR158,
GSK3B, GTF3C4, H1-1, H2AC4, H2AZ1, H2BC14, H3-3A, HADHB, HCFC2, HIRA, HK1, HM13, HNF4A, HNRNPC, HOXA10, HOXB5, HSD17B4, HSPB1, HSPH1, ICAM1, ICAM3, ICAM5, IGF2BP2, IL16, IL1B,
IMMT, INSM1, ITGB2, ITM2B, JUN, KALRN, KANK2, KARS1, KCNG3, KIAA0319, KIF12, KIF20B, KIR3DL1, KIR3DL2, KLF10, KMT2A, LBX2, LCN12, LDLR, LGALS1, LGALS7B, LIMS1, LMAN1, LMAN2, LOX,
LRP1B, LUZP1, MAGEB10, MAGI1, MAP1A, MAP3K1, MAP3K5, MAP3K7, MAP7D1, MAST4, MATN4, MAX, MCF2L2, MCM4, MCTP2, MED12L, MESD, MFHAS1, MIB1, MIDEAS, MRGBP, MRPL14, MRTFA, MTRF1, MUC3A,
MUC5AC, MYC, MYO18A, MYO1D, NAIP, NAV3, NCOR1, NCOR2, NFIL3, NGLY1, NOMO2, NPC1L1, NPR1, NPTX2, NRDC, NUP98, OBSCN, OPHN1, OS9, OTUD4, PADI2, PALD1, PCBP2, PDHA2, PDIA3,
PDLIM4, PDS5B, PFDN2, PGD, PGRMC1, PHB1, PHF20, PHF6, PITX2, PKM, PLA2G4A, PLEKHH1, PLOD2, PML, POLG, POLR3A, POP4, PPA2, PPIP5K2, PPP2R3B, PREX2, PRG4, PRKAR1B, PRKCSH, PRKCZ,
PRR11, PRRC2A, PSMA3, PSMC1, PSMD2, PTBP1, PTPRC, QPCTL, RAB11FIP5, RAB5IF, RAD50, RAG1, RALGAPA1, RANBP9, RBFA, RBFOX2, RBM10, RBM39, RFX7, RHOC, RIMS2, RNF5, RPL26L1, RPN1, RPP30,
RPRD2, RPS16, RPS2, RPS21, RPS27L, RRM1, RRP1B, RUNX1, RUNX2, SACS, SAMD9L, SBNO2, SDF2, SDF2L1, SDF4, SDHA, SEC11C, SEC61A1, SEH1L, SEL1L, SERPINH1, SETX, SGO2, SH3RF1, SHANK2,
SHE, SIPA1L3, SLC25A10, SMARCA5, SMC6, SMTN, SMYD4, SNRPD2, SNRPF, SNX19, SPATA31H1, SQOR, SSR4, ST6GALNAC6, SUCLG1, SUCLG2, SUN1, SYNE1, TAF2, TBL2, TDG, TENM2, TEX2, TMEM131L, TMEM38B,
TMPRSS11A, TNFRSF18, TNPO1, TNR, TNS2, TPH1, TPP1, TRABD2A, TRAK1, TRAP1, TRBC1, TRBV12-3, TRPM1, TRRAP, TUBA4A, TUBB3, TUBB6, TUFM, TXN, UBA1, UBA52, UBC, UBTF, UGGT1, UQCRFS1,
USP10, USP36, USP48, VHL, WDFY3, WIPF1, XKRX, XYLT1, YAF2, ZBTB18, ZBTB40, ZC3H18, ZC3H7B, ZFHX3, ZNF106, ZNF354B, ZNF541, ZNF586, ZNF703, ZNF740, ZZEF1

Gene set: ITGAL
integrin, alpha L (antigen CD11A (p180), lymphocyte function-associated antigen 1; alpha polypeptide). ITGAL encodes the integrin alpha L chain. Integrins are heterodimeric integral membrane proteins composed of an alpha chain and a beta chain. This I-domain containing alpha integrin combines with the beta 2 chain (ITGB2) to form the integrin lymphocyte function-associated antigen-1 (LFA-1), which is expressed on all leukocytes. LFA-1 plays a central role in leukocyte intercellular adhesion through interactions with its ligands, ICAMs 1-3 (intercellular adhesion molecules 1 through 3), and also functions in lymphocyte costimulatory signaling. Two transcript variants encoding different isoforms have been found for this gene. [provided by RefSeq, Jul 2008] (NCBI Entrez Gene Database, 3683)
Link: http://www.ncbi.nlm.nih.gov/gene/3683
